Relations of Homo sapiens ARHGEF10L in curated interaction databases, through Pathway Commons

ARHGEF10L interacts with ADAR (BioGRID) [PMID 32203420]; ANXA5 (BioGRID) [PMID 32203420]; ANXA9 (IntAct/HPRD) [PMID 16169070]; ARCN1 (IntAct/BioGRID) [PMID 32203420]; ARHGEF10 (IntAct/BioGRID) [PMID 32203420, 33961781]; ATP5F1C (BioGRID) [PMID 32203420]; BAG5 (BioGRID) [PMID 33961781]; BRIX1 (BioGRID) [PMID 32203420]; CAND1 (BioGRID) [PMID 32203420]; CCR1 (BioGRID) [PMID 33961781]; CDK9 (BioGRID) [PMID 32203420]; CFL1 (BioGRID) [PMID 32203420]; CHCHD3 (BioGRID) [PMID 32203420]; CKAP4 (BioGRID) [PMID 32203420]; COP1 (BioGRID) [PMID 33961781]; COPB1 (BioGRID) [PMID 32203420]; COPB2 (BioGRID) [PMID 32203420]; COPG1 (BioGRID) [PMID 32203420]; CSE1L (BioGRID) [PMID 32203420]; DDX19B (IntAct/BioGRID) [PMID 32203420]; DDX50 (BioGRID) [PMID 32203420]; DRAP1 (IntAct/HPRD) [PMID 16169070]; EBNA1BP2 (BioGRID) [PMID 32203420]; FEM1B (BioGRID) [PMID 33961781]; GLOD4 (BioGRID) [PMID 32203420].
ARHGEF10L interacts with HNRNPH1 (BioGRID) [PMID 26760575]; HP1BP3 (BioGRID) [PMID 32203420]; HSPA4L (BioGRID) [PMID 32203420]; INS (BioGRID) [PMID 32457219]; LSM12 (BioGRID) [PMID 32203420]; MCM7 (IntAct/BioGRID) [PMID 32203420]; NDUFA4 (BioGRID) [PMID 32203420]; NHP2 (BioGRID) [PMID 32203420]; NOP58 (BioGRID) [PMID 32203420]; NR4A1 (IntAct/HPRD) [PMID 16169070]; OR2A4 (BioGRID) [PMID 33961781]; PCMT1 (BioGRID) [PMID 32203420]; PRP4K (BioGRID) [PMID 32203420]; PSMC6 (BioGRID) [PMID 32203420]; PSPC1 (BioGRID) [PMID 32203420]; PTGES3 (BioGRID) [PMID 33961781]; QPCTL (BioGRID) [PMID 32203420]; RPRD1A (BioGRID) [PMID 32203420]; RPS27A (IntAct/BioGRID) [PMID 32203420]; RUVBL1 (BioGRID) [PMID 32203420]; SCN2A (IntAct/HPRD) [PMID 16169070]; SERPINH1 (BioGRID) [PMID 32203420]; SFXN1 (BioGRID) [PMID 32203420]; SMC1A (BioGRID) [PMID 32203420]; SRGAP1 (IntAct/BioGRID) [PMID 32203420].
ARHGEF10L interacts with SRPRA (BioGRID) [PMID 32203420]; SRPRB (BioGRID) [PMID 32203420]; SRRM1 (BioGRID) [PMID 32203420]; SSR3 (BioGRID) [PMID 32203420]; STIP1 (BioGRID) [PMID 32203420]; STOML2 (BioGRID) [PMID 32203420]; TARDBP (BioGRID) [PMID 32203420]; TOP3B (BioGRID) [PMID 35748872]; TRMT10C (BioGRID) [PMID 32203420]; TUBB4A (BioGRID) [PMID 32203420]; UBAP2L (IntAct/BioGRID) [PMID 32203420]; WASL (BioGRID) [PMID 33961781]; XRN2 (BioGRID) [PMID 32203420]; ZRANB1 (BioGRID) [PMID 35944360].